Organism: Homo sapiens
Source: miEAA, NPInter mature

microRNAs (23):
hsa-miR-520c-3p, hsa-miR-30d-3p, hsa-miR-5590-3p, hsa-miR-302a-3p, hsa-miR-106a-3p, hsa-miR-302d-3p, hsa-miR-20b-3p, hsa-miR-520a-5p, hsa-miR-302e, hsa-miR-520d-5p, hsa-miR-302b-3p, hsa-miR-372-3p, hsa-miR-520e-3p, hsa-miR-519d-3p, hsa-miR-190b-5p, hsa-miR-30b-3p, hsa-miR-106b-3p, hsa-miR-93-3p, hsa-miR-520b-3p, hsa-miR-379-3p, hsa-miR-373-3p, hsa-miR-30e-3p, hsa-miR-526b-3p

microRNA set: NONHSAG015513
